Organism: Homo sapiens
Source: Harmonizome dataset GO Biological Process Annotations 2023
Set type: biological process
Association: gene-biological process associations from curated gene annotations
Measurement: association by literature curation

Genes (12):
- CNEP1R1 (CTD nuclear envelope phosphatase 1 regulatory subunit 1)
- CTDNEP1 (CTD nuclear envelope phosphatase 1)
- GPLD1 (glycosylphosphatidylinositol specific phospholipase D1)
- KAT5 (lysine acetyltransferase 5)
- LDLR (low density lipoprotein receptor)
- MFSD2A (MFSD2 lysolipid transporter A, lysophospholipid)
- NR1H2 (nuclear receptor subfamily 1 group H member 2)
- NR1H3 (nuclear receptor subfamily 1 group H member 3)
- PLIN5 (perilipin 5)
- SCARB1 (scavenger receptor class B member 1)
- SLC27A1 (solute carrier family 27 member 1)
- SREBF1 (sterol regulatory element binding transcription factor 1)

Gene set: positive regulation of triglyceride biosynthetic process
Any process that increases the rate, frequency, or extent of triglyceride biosynthesis. Triglyceride biosynthesis is the collection of chemical reactions and pathways resulting in the formation of triglyceride, any triester of glycerol. (Gene Ontology, GO_0010867)
Link: http://amigo.geneontology.org/amigo/term/GO_0010867
